Organism: Sus scrofa
Source: Gene Ontology annotations
Aspect: biological process
Evidence codes: IBA biological aspect of ancestor; IEA electronic annotation

Genes annotated directly (5):
- FAR1 (fatty acyl-CoA reductase 1): involved in, IBA; IEA
- THEM5 (thioesterase superfamily member 5): involved in, IBA; IEA
- FAR2 (fatty acyl-CoA reductase 2): involved in, IBA; IEA
- ACSL4 (acyl-CoA synthetase long chain family member 4): involved in, IBA
- DGAT1 (diacylglycerol O-acyltransferase 1): involved in, IEA

Further genes annotated to more specific terms (8):
- ELOVL5 (ELOVL fatty acid elongase 5)
- ELOVL3 (ELOVL fatty acid elongase 3)
- ELOVL6 (ELOVL fatty acid elongase 6)
- ACSL5 (acyl-CoA synthetase long chain family member 5)
- ACSL1 (acyl-CoA synthetase long chain family member 1)
- ELOVL1 (ELOVL fatty acid elongase 1)
- ELOVL4 (ELOVL fatty acid elongase 4)
- ELOVL7 (ELOVL fatty acid elongase 7)

GO term: long-chain fatty-acyl-CoA metabolic process
The chemical reactions and pathways involving long-chain fatty-acyl-CoAs, any derivative of coenzyme A in which the sulfhydryl group is in a thioester linkage with a long-chain fatty-acyl group. A long-chain fatty acid has an aliphatic tail containing 13 to 22 carbons.
Identifier: GO:0035336
Synonyms: long-chain fatty acyl CoA metabolic process; long-chain fatty acyl-CoA metabolism
Parent terms: is a fatty-acyl-CoA metabolic process
Child terms with annotated genes: long-chain fatty-acyl-CoA biosynthetic process (8)
